Organism: Mus musculus
Source: miEAA, GO Annotations indirect mature

microRNAs (3):
mmu-miR-24-3p mmu-miR-301b-3p mmu-miR-19b-3p

microRNA set: hypoxanthine metabolic process (GO:0046100)
